Organism: Mus musculus
Source: DIANA-TarBase v9

Targets supported by HITS-CLIP (1):
- Ormdl3 (ORM1-like 3 (S. cerevisiae))

microRNA: mmu-miR-1931
